regulation of skeletal muscle adaptation
Rattus norvegicus, Gene Ontology annotations

Any process in which skeletal muscle adapts, with consequent modifications to structural and/or functional phenotypes, in response to a stimulus. Stimuli include contractile activity, loading conditions, substrate supply, and environmental factors. These adaptive events occur in both muscle fibers and associated structures (motoneurons and capillaries), and they involve alterations in regulatory mechanisms, contractile properties and metabolic capacities.

Identifier: GO:0014733
Parent terms: is a regulation of muscle adaptation
Regulates: regulates skeletal muscle adaptation
Child terms with annotated genes: transition between fast and slow fiber (10); transition between slow and fast fiber (2); regulation of skeletal muscle hypertrophy (3)
Aspect: biological process
Evidence codes: ISO sequence orthology

Genes annotated directly (1):
- Cmya5 (cardiomyopathy associated 5): acts upstream of or within, ISO

Further genes annotated to more specific terms (15):
- Actn3 (actinin alpha 3)
- Atp2a2 (ATPase sarcoplasmic/endoplasmic reticulum Ca2+ transporting 2)
- Gtf2i (general transcription factor II I)
- Gtf2ird1 (GTF2I repeat domain containing 1)
- Gtf2ird2 (GTF2I repeat domain containing 2)
- Igfbp5 (insulin-like growth factor binding protein 5)
- Mtor (mechanistic target of rapamycin kinase)
- Myh7 (myosin heavy chain 7)
- Mymk (myomaker, myoblast fusion factor)
- Nfatc1 (nuclear factor of activated T-cells 1)
- Ppp3ca (protein phosphatase 3 catalytic subunit alpha)
- Tead1 (TEA domain transcription factor 1)
- Tnnc1 (troponin C1, slow skeletal and cardiac type)
- Tnni1 (troponin I1, slow skeletal type)
- Tnnt1 (troponin T1, slow skeletal type)
